Organism: Xenopus tropicalis
Source: Alliance of Genome Resources disease annotations
Evidence codes: IEA electronic annotation

Associated genes (1):
- apoe (apolipoprotein E): marker via orthology, IEA based on APOE (Hsa)

Further genes annotated to more specific terms (3):
gpnmb, gsn, osmr

Disease: primary cutaneous amyloidosis
An amyloidosis characterized by pruritus, skin scratching and by deposits of amyloid in the dermis.
Identifier: DOID:0050639
Synonyms: Amyloidosis IX; familial cutaneous lichen amyloidosis; familial lichen amyloidosis; familial primary localized cutaneous amyloidosis; PCA; primary localized cutaneous amyloidosis
Parent terms: is a Familial Amyloidosis; is a Genetic Skin Diseases
Child terms with annotated genes: Finnish type amyloidosis (1); primary localized cutaneous amyloidosis 1 (1); primary localized cutaneous amyloidosis 3 (1)
